Organism: Macaca mulatta
Source: Gene Ontology annotations
Aspect: biological process
Evidence codes: IBA biological aspect of ancestor; IEA electronic annotation

Genes annotated directly (4):
- ATP1B1 (ATPase Na+/K+ transporting subunit beta 1): involved in, IEA
- ATP1B2 (ATPase Na+/K+ transporting subunit beta 2): involved in, IEA
- ATP1B3 (ATPase Na+/K+ transporting subunit beta 3): involved in, IEA
- FXYD1 (FXYD domain containing ion transport regulator 1): involved in, IBA; IEA

Genes annotated directly: involved in, IBA (6):
FXYD4 FXYD3 A0A5F7ZEM1 FXYD5 FXYD7 FXYD6

GO term: positive regulation of sodium ion export across plasma membrane
Any process that activates or increases the frequency, rate or extent of sodium ion export across the plasma membrane.
Identifier: GO:1903278
Synonyms: positive regulation of sodium ion export from cell; up regulation of sodium ion export from cell; up-regulation of sodium ion export from cell; upregulation of sodium ion export from cell
Parent terms: is a positive regulation of sodium ion transmembrane transport; is a regulation of sodium ion export across plasma membrane
Regulates: positively regulates sodium ion export across plasma membrane
